Hh mutants abrogate ligand secretion
Homo sapiens, Harmonizome dataset Reactome Pathways 2024

Link: https://reactome.org/PathwayBrowser/#/R-HSA-5387390
Set type: pathway
Association: protein-pathway associations from curated pathways
Measurement: association by literature curation

Genes (46):
PSMD7, PSMD8, PSMC3, DERL2, PSMA4, ADRM1, PSMA6, PSMC4, VCP, ERLEC1, SEM1, PSMD1, PSMB6, PSMD2, IHH, PSMD14, PSMB1, PSMC6, DHH, PSMA3, UBA52, PSMD13, PSMD11, SEL1L, RPS27A,
SYVN1, PSMD3, PSMC2, UBC, PSMB4, PSMC1, UBB, PSMB3, PSMA1, PSMD12, PSMA7, PSMA2, HHAT, PSMB2, PSMA5, PSMC5, PSMD6, PSMB7, PSMB5, SHH, OS9
